Organism: Homo sapiens
Source: DGIdb

Targets (7):
- ALOX5 (arachidonate 5-lipoxygenase): inhibitor; ChEMBL
- CYP2C9 (cytochrome P450 family 2 subfamily C member 9): DTC
- CYP3A4 (cytochrome P450 family 3 subfamily A member 4): DTC
- GMNN (geminin DNA replication inhibitor): DTC
- HIF1A (hypoxia inducible factor 1 subunit alpha): DTC
- PTGS1 (prostaglandin-endoperoxide synthase 1): inhibitor; ChEMBL
- PTGS2 (prostaglandin-endoperoxide synthase 2): inhibitor; ChEMBL, TTD

Compound: MECLOFENAMATE SODIUM
